epinephrine binding
Gallus gallus, Gene Ontology annotations

Binding to epinephrine, a hormone produced by the medulla of the adrenal glands that increases heart activity, improves the power and prolongs the action of muscles, and increases the rate and depth of breathing. It is synthesized by the methylation of norepinephrine.

Identifier: GO:0051379
Synonyms: adrenaline binding
Parent terms: is a hormone binding; is a cation binding; is a catecholamine binding
Aspect: molecular function
Evidence codes: IBA biological aspect of ancestor; IDA direct assay; IEA electronic annotation

Genes annotated directly (5):
- ADRA2A (adrenoceptor alpha 2A): enables, IBA; IEA
- ADRA2B (adrenoceptor alpha 2B): enables, IBA; IEA
- DRD4 (dopamine receptor D4): enables, IEA
- PCK1 (phosphoenolpyruvate carboxykinase 1): enables, IDA PMID:2918403
- RNLS (renalase, FAD-dependent amine oxidase): enables, IEA
